# AAR2

Organism: Homo sapiens
Source: Harmonizome dataset Pathway Commons Protein-Protein Interactions
Set type: interacting protein
Association: protein-protein associations from low-throughput or high-throughput protein-protein interaction data
Measurement: association by data aggregation

AAR2 splicing factor homolog (S. cerevisiae). This gene encodes the homolog of the yeast A1-alpha2 repressin protein that is involved in mRNA splicing. Alternately spliced transcript variants have been found for this gene. [provided by RefSeq, Dec 2012] (NCBI Entrez Gene Database, 25980)

Genes (137):
- GDI2 (GDP dissociation inhibitor 2)
- NSUN2 (NOP2/Sun RNA methyltransferase 2)
- MLF2 (myeloid leukemia factor 2)
- CDKN1C (cyclin dependent kinase inhibitor 1C)
- CCNB2 (cyclin B2)
- PPL (periplakin)
- PRPF31 (pre-mRNA processing factor 31)
- SNRPB (small nuclear ribonucleoprotein polypeptides B and B1)
- SKP2 (S-phase kinase associated protein 2)
- ANAPC2 (anaphase promoting complex subunit 2)
- SPRR2A (small proline rich protein 2A)
- UBD (ubiquitin like modifier D)
- SNU13 (small nuclear ribonucleoprotein 13)
- CDKN1B (cyclin dependent kinase inhibitor 1B)
- ANAPC1 (anaphase promoting complex subunit 1)
- SNRNP27 (small nuclear ribonucleoprotein U4/U6.U5 subunit 27)
- CORO1C (coronin 1C)
- TMOD3 (tropomodulin 3)
- C9orf78 (chromosome 9 open reading frame 78)
- DDX23 (DEAD-box helicase 23)
- DHX35 (DEAH-box helicase 35)
- CDC5L (cell division cycle 5 like)
- ANXA8L1 (annexin A8 like 1)
- SSBP1 (single stranded DNA binding protein 1)
- TJP1 (tight junction protein 1)
- HOMER1 (homer scaffold protein 1)
- CAPZA2 (capping actin protein of muscle Z-line subunit alpha 2)
- ZNHIT2 (zinc finger HIT-type containing 2)
- PKM (pyruvate kinase M1/2)
- CDC40 (cell division cycle 40)
- PPIE (peptidylprolyl isomerase E)
- LSM4 (LSM4 homolog, U6 small nuclear RNA and mRNA degradation associated)
- CKS2 (CDC28 protein kinase regulatory subunit 2)
- PRPF8 (pre-mRNA processing factor 8)
- TFIP11 (tuftelin interacting protein 11)
- SART1 (spliceosome associated factor 1, recruiter of U4/U6.U5 tri-snRNP)
- HNRNPU (heterogeneous nuclear ribonucleoprotein U)
- CCNB1 (cyclin B1)
- PPIH (peptidylprolyl isomerase H)
- EZR (ezrin)
- DHX15 (DEAH-box helicase 15)
- GNAI2 (G protein subunit alpha i2)
- NEXN (nexilin F-actin binding protein)
- CCNO (cyclin O)
- SERPINB5 (serpin family B member 5)
- PRPF19 (pre-mRNA processing factor 19)
- CA2 (carbonic anhydrase 2)
- CDK5 (cyclin dependent kinase 5)
- SNRPG (small nuclear ribonucleoprotein polypeptide G)
- ACTR3 (actin related protein 3)
- SNW1 (SNW domain containing 1)
- DHX38 (DEAH-box helicase 38)
- TRIM29 (tripartite motif containing 29)
- CCNA2 (cyclin A2)
- TSSC4 (tumor suppressing subtransferable candidate 4)
- PKMYT1 (protein kinase, membrane associated tyrosine/threonine 1)
- SNRPD2 (small nuclear ribonucleoprotein D2 polypeptide)
- SKP1 (S-phase kinase associated protein 1)
- HNF4A (hepatocyte nuclear factor 4 alpha)
- MISP (mitotic spindle positioning)
- ARF6 (ARF GTPase 6)
- ECD (ecdysoneless cell cycle regulator)
- FOLR1 (folate receptor alpha)
- PLRG1 (pleiotropic regulator 1)
- CDC25C (cell division cycle 25C)
- PPP1CA (protein phosphatase 1 catalytic subunit alpha)
- IDE (insulin degrading enzyme)
- KIF24 (kinesin family member 24)
- CPS1 (carbamoyl-phosphate synthase 1)
- SNRPD3 (small nuclear ribonucleoprotein D3 polypeptide)
- CRNKL1 (crooked neck pre-mRNA splicing factor 1)
- EIF4A1 (eukaryotic translation initiation factor 4A1)
- RUVBL2 (RuvB like AAA ATPase 2)
- CDK1 (cyclin dependent kinase 1)
- PPIL1 (peptidylprolyl isomerase like 1)
- ESPL1 (extra spindle pole bodies like 1, separase)
- CDK17 (cyclin dependent kinase 17)
- TTC27 (tetratricopeptide repeat domain 27)
- XAB2 (XPA binding protein 2)
- RUVBL1 (RuvB like AAA ATPase 1)
- EFTUD2 (elongation factor Tu GTP binding domain containing 2)
- FKBP5 (FKBP prolyl isomerase 5)
- CDC23 (cell division cycle 23)
- NAA38 (N-alpha-acetyltransferase 38, NatC auxiliary subunit)
- ANAPC4 (anaphase promoting complex subunit 4)
- DDX5 (DEAD-box helicase 5)
- PGK1 (phosphoglycerate kinase 1)
- HNRNPA1L2 (heterogeneous nuclear ribonucleoprotein A1 like 2)
- ISY1 (ISY1 spliceosome associated protein)
- SPRR2B (small proline rich protein 2B)
- HNRNPA1 (heterogeneous nuclear ribonucleoprotein A1)
- PALM2AKAP2 (PALM2 and AKAP2 fusion)
- USP39 (ubiquitin specific peptidase 39)
- TYMP (thymidine phosphorylase)
- PAXBP1 (PAX3 and PAX7 binding protein 1)
- DYNC1H1 (dynein cytoplasmic 1 heavy chain 1)
- ANXA4 (annexin A4)
- FKBPL (FKBP prolyl isomerase like)
- GNB1 (G protein subunit beta 1)
- IQGAP1 (IQ motif containing GTPase activating protein 1)
- HOMER3 (homer scaffold protein 3)
- SNRNP200 (small nuclear ribonucleoprotein U5 subunit 200)
- ANXA8 (annexin A8)
- GJA5 (gap junction protein alpha 5)
- CUL3 (cullin 3)
- CCDC12 (coiled-coil domain containing 12)
- SPRR2E (small proline rich protein 2E)
- GNB2 (G protein subunit beta 2)
- PRPF6 (pre-mRNA processing factor 6)
- UBC (ubiquitin C)
- SPECC1 (sperm antigen with calponin homology and coiled-coil domains 1)
- PPP1R12A (protein phosphatase 1 regulatory subunit 12A)
- BCAS2 (BCAS2 pre-mRNA processing factor)
- SPTBN2 (spectrin beta, non-erythrocytic 2)
- PPIA (peptidylprolyl isomerase A)
- NCDN (neurochondrin)
- SNRPE (small nuclear ribonucleoprotein polypeptide E)
- SNRNP40 (small nuclear ribonucleoprotein U5 subunit 40)
- SNRPD1 (small nuclear ribonucleoprotein D1 polypeptide)
- EAPP (E2F associated phosphoprotein)
- MAD1L1 (mitotic arrest deficient 1 like 1)
- SVIL (supervillin)
- AQR (aquarius intron-binding spliceosomal factor)
- PDLIM7 (PDZ and LIM domain 7)
- BSG (basigin (Ok blood group))
- GNB4 (G protein subunit beta 4)
- SYF2 (SYF2 pre-mRNA splicing factor)
- SAAL1 (serum amyloid A like 1)
- ARF4 (ARF GTPase 4)
- RSRC1 (arginine and serine rich coiled-coil 1)
- WEE1 (WEE1 G2 checkpoint kinase)
- CKS1B (CDC28 protein kinase regulatory subunit 1B)
- PHGDH (phosphoglycerate dehydrogenase)
- ANAPC7 (anaphase promoting complex subunit 7)
- CWC15 (CWC15 spliceosome associated protein)
- CD2BP2 (CD2 cytoplasmic tail binding protein 2)
- CDC27 (cell division cycle 27)

Link: http://www.ncbi.nlm.nih.gov/gene/25980
